GO term: DNA polymerase activity
Species: Macaca mulatta
Database: Gene Ontology annotations
Description: Catalysis of the reaction: a 2'-deoxyribonucleoside 5'-triphosphate + DNA(n) = diphosphate + DNA(n+1).
Identifier: GO:0034061
Parent terms: is a nucleotidyltransferase activity; is a catalytic activity, acting on DNA
Child terms with annotated genes: DNA-directed DNA polymerase activity (47); DNA nucleotidylexotransferase activity (1); RNA-directed DNA polymerase activity (30)
Aspect: molecular function
Evidence codes: IEA electronic annotation

Genes annotated directly: enables, IEA (10):
- DNTT (DNA nucleotidylexotransferase)
- LOC719262
- POLA1 (DNA polymerase alpha 1, catalytic subunit)
- POLB (DNA polymerase beta)
- POLE (DNA polymerase epsilon, catalytic subunit)
- POLL (DNA polymerase lambda)
- POLM (DNA polymerase mu)
- POLN (DNA polymerase nu)
- REV1 (REV1 DNA directed polymerase)
- TERT (telomerase reverse transcriptase)

Further genes annotated to more specific terms (41):
- A0A5F7Z7S6
- A0A5F7Z8Z3
- A0A5F7ZA72
- A0A5F7ZBV9
- A0A5F7ZDG8
- A0A5F7ZIA3
- A0A5F7ZKA1
- A0A5F7ZPG5
- A0A5F7ZV64
- A0A5F7ZX02
- A0A5F7ZY91
- A0A5F7ZZ33
- A0A5F7ZZ89
- A0A5F8A0F8
- A0A5F8A103
- A0A5F8A5A2
- A0A5F8A7E5
- A0A5F8ACK1
- A0A5F8AFW1
- A0A5F8AGL5
- A0A5F8AGV2
- A0A5F8ALF4
- A0A5F8ALL2
- A0A5F8AR17
- A0A5F8ARJ5
- DKC1 (dyskerin pseudouridine synthase 1)
- NYNRIN (NYN domain and retroviral integrase containing)
- POLD1 (DNA polymerase delta 1, catalytic subunit)
- POLD3 (DNA polymerase delta 3, accessory subunit)
- POLD4 (DNA polymerase delta 4, accessory subunit)
- POLG (DNA polymerase gamma, catalytic subunit)
- POLG2 (DNA polymerase gamma 2, accessory subunit)
- POLH (DNA polymerase eta)
- POLI (DNA polymerase iota)
- POLK (DNA polymerase kappa)
- POLQ (DNA polymerase theta)
- PRIMPOL (primase and DNA directed polymerase)
- REV3L (REV3 like, DNA directed polymerase zeta catalytic subunit)
- TEP1 (telomerase associated protein 1)
- TERF1 (telomeric repeat binding factor 1)
- TERF2 (telomeric repeat binding factor 2)
